Disease: Okihiro syndrome due to 20q13 microdeletion
Species: Homo sapiens
Database: Orphanet rare diseases and associated genes
Identifier: ORPHA:261638
Parent terms: is a Okihiro syndrome; is a Partial deletion of the long arm of chromosome 20 syndrome

Associated genes (1):
- SALL4 (spalt like transcription factor 4): role in the phenotype, PMID:16086360 PMID:20301547
